Organism: Homo sapiens
Source: Alliance of Genome Resources disease annotations
Evidence codes: IAGP association of genotype and phenotype

Associated genes (1):
- NGF (nerve growth factor): implicated, IAGP

Disease: hereditary sensory and autonomic neuropathy type 5
A hereditary sensory and autonomic neuropathy characterized by impaired pain and thermal perception in the extremities and selective reduction in small myelinated fibers that has material basis in homozygous mutation in the NGF gene on chromosome 1p13.
Identifier: DOID:0070145
Synonyms: congenital sensory neuropathy with selective loss of small myelinated fibers; hereditary sensory and autonomic neuropathy, type V; hereditary sensory autonomic neuropathy, type 5; HSAN 5; HSAN5; HSAN Type V
Parent terms: is a hereditary sensory and autonomic neuropathy; is a autosomal recessive disease; is a Congenital Pain Insensitivity
